# Triceps hyporeflexia

Organism: Homo sapiens
Source: Human Phenotype Ontology gene annotations

Reduced intensity of the triceps tendon reflex.

Genes with this phenotype in their diseases (1):
- HSPB8 (heat shock protein family B (small) member 8): myopathy, myofibrillar, 13, with rimmed vacuoles (OMIM:621078, 2/2)

Identifier: HP:0033200
Synonyms: Hyporeflexia of triceps
Parent terms: is a Hyporeflexia of upper limbs
